Organism: Macaca mulatta
Source: Gene Ontology annotations
Aspect: molecular function
Evidence codes: IBA biological aspect of ancestor; IEA electronic annotation

Genes annotated directly (3):
- CBR4 (carbonyl reductase 4): enables, IEA
- NQO1: enables, IBA; IEA
- NQO2: enables, IBA

Further genes annotated to more specific terms (2):
RTN4IP1, VAT1

GO term: NAD(P)H dehydrogenase (quinone) activity
Catalysis of the reaction: NAD(P)H + H+ + a quinone = NAD(P)+ + a quinol.
Identifier: GO:0003955
Parent terms: is a oxidoreductase activity, acting on NAD(P)H, quinone or similar compound as acceptor
Child terms with annotated genes: NADPH dehydrogenase (quinone) activity (3); NADH dehydrogenase (quinone) (non-electrogenic) activity (2)
